# Adprm

Organism: Mus musculus
Source: miEAA, miRTarBase mature

microRNAs (3):
- mmu-miR-200a-3p
- mmu-miR-141-3p
- mmu-miR-1199-5p
